Organism: Homo sapiens
Source: miEAA, NPInter precursor

microRNAs (5):
hsa-mir-30c-1, hsa-mir-206, hsa-mir-6807, hsa-mir-448, hsa-mir-411

microRNA set: PATL2
